Gene set: irs1
Organism: Homo sapiens
Source: Harmonizome dataset GeneRIF Biological Term Annotations
Set type: biological term
Association: gene-biological term associations from literature-supported statements describing functions of genes
Measurement: association by literature curation
insulin receptor substrate 1. This gene encodes a protein which is phosphorylated by insulin receptor tyrosine kinase. Mutations in this gene are associated with type II diabetes and susceptibility to insulin resistance. [provided by RefSeq, Nov 2009] (NCBI Entrez Gene Database, 3667)

Genes (75):
- COL4A1 (collagen type IV alpha 1 chain)
- PTEN (phosphatase and tensin homolog)
- PIN1 (peptidylprolyl cis/trans isomerase, NIMA-interacting 1)
- TSC2 (TSC complex subunit 2)
- IGF2R (insulin like growth factor 2 receptor)
- BCR (BCR activator of RhoGEF and GTPase)
- COL6A3 (collagen type VI alpha 3 chain)
- MIR152 (microRNA 152)
- MIR96 (microRNA 96)
- COL4A2 (collagen type IV alpha 2 chain)
- PRKCD (protein kinase C delta)
- MTOR (mechanistic target of rapamycin kinase)
- NRAS (NRAS proto-oncogene, GTPase)
- LYRM1 (LYR motif containing 1)
- AKT1 (AKT serine/threonine kinase 1)
- IRS4 (insulin receptor substrate 4)
- KRAS (KRas proto-oncogene, GTPase)
- CRP (C-reactive protein)
- IGF1 (insulin like growth factor 1)
- RPS6KB1 (ribosomal protein S6 kinase B1)
- GNAI1 (G protein subunit alpha i1)
- PPARG (peroxisome proliferator activated receptor gamma)
- INS (insulin)
- PAX4 (paired box 4)
- RPS6KA1 (ribosomal protein S6 kinase A1)
- PRKAB1 (protein kinase AMP-activated non-catalytic subunit beta 1)
- AKT1S1 (AKT1 substrate 1)
- IRS2 (insulin receptor substrate 2)
- IGFBP1 (insulin like growth factor binding protein 1)
- API5 (apoptosis inhibitor 5)
- IGFBP5 (insulin like growth factor binding protein 5)
- KHDRBS1 (KH RNA binding domain containing, signal transduction associated 1)
- RPTOR (regulatory associated protein of MTOR complex 1)
- SLC7A11 (solute carrier family 7 member 11)
- IGF1R (insulin like growth factor 1 receptor)
- SREBF1 (sterol regulatory element binding transcription factor 1)
- PIK3R1 (phosphoinositide-3-kinase regulatory subunit 1)
- BRCA2 (BRCA2 DNA repair associated)
- INSR (insulin receptor)
- PIN4 (peptidylprolyl cis/trans isomerase, NIMA-interacting 4)
- EDN1 (endothelin 1)
- SLC2A4 (solute carrier family 2 member 4)
- IRS1 (insulin receptor substrate 1)
- PRKCZ (protein kinase C zeta)
- ASPH (aspartate beta-hydroxylase)
- AP1M1 (adaptor related protein complex 1 subunit mu 1)
- BRCA1 (BRCA1 DNA repair associated)
- SERPINF1 (serpin family F member 1)
- MIR23A (microRNA 23a)
- MAPK8 (mitogen-activated protein kinase 8)
- ABL1 (ABL proto-oncogene 1, non-receptor tyrosine kinase)
- ESR1 (estrogen receptor 1)
- GH1 (growth hormone 1)
- MAPK7 (mitogen-activated protein kinase 7)
- MIR148A (microRNA 148a)
- APOB (apolipoprotein B)
- MIR145 (microRNA 145)
- IKBKB (inhibitor of nuclear factor kappa B kinase subunit beta)
- MAPK9 (mitogen-activated protein kinase 9)
- EIF2AK2 (eukaryotic translation initiation factor 2 alpha kinase 2)
- SOCS3 (suppressor of cytokine signaling 3)
- RAC1 (Rac family small GTPase 1)
- VEGFA (vascular endothelial growth factor A)
- AR (androgen receptor)
- RBP4 (retinol binding protein 4)
- IGF2 (insulin like growth factor 2)
- TNF (tumor necrosis factor)
- PIK3CG (phosphatidylinositol-4,5-bisphosphate 3-kinase catalytic subunit gamma)
- RAD51 (RAD51 recombinase)
- MIR143 (microRNA 143)
- ESR2 (estrogen receptor 2)
- SLC2A1 (solute carrier family 2 member 1)
- PID1 (phosphotyrosine interaction domain containing 1)
- IGFBP3 (insulin like growth factor binding protein 3)
- MIR126 (microRNA 126)
